microRNA set: WP42 GPCRs Class C Metabotropic glutamate pheromone
Species: Rattus norvegicus
Database: miEAA, miRWalk Pathways mature

microRNAs (1):
rno-miR-34a-5p
